social phobia
Rattus norvegicus, Alliance of Genome Resources disease annotations

A phobic disorder that involves social anxiety occurring only in specific public or social situations, interactions with others or being evaluated or scrutinized by other people.

Identifier: DOID:11257
Synonyms: social anxiety disorder; social anxiety disorders; social evaluation fear; social evaluation phobia; social phobias; sociophobia
Parent terms: is a phobic disorder
Evidence codes: IEA electronic annotation

Associated genes (1):
- Cntnap2 (contactin associated protein 2): implicated via orthology, IEA based on CNTNAP2 (Hsa)
